Compound: BAY-549
Species: Homo sapiens
Database: Probes & Drugs

Targets (70):
- PRKACA (protein kinase cAMP-activated catalytic subunit alpha): biochemical pActivity 6.0
- CACNA1D (calcium voltage-gated channel subunit alpha1 D): biochemical pActivity 5.17
- IRAK4 (interleukin 1 receptor associated kinase 4): biochemical pActivity 6.7
- FRK (fyn related Src family tyrosine kinase): biochemical pActivity 6.0
- CACNA1S (calcium voltage-gated channel subunit alpha1 S): biochemical pActivity 5.17
- NTRK2 (neurotrophic receptor tyrosine kinase 2): biochemical pActivity 6.0
- ALK (ALK receptor tyrosine kinase): biochemical pActivity 6.0
- FLT4 (fms related receptor tyrosine kinase 4): biochemical pActivity 6.7
- PRKCZ (protein kinase C zeta): biochemical pActivity 5.1
- ERBB4 (erb-b2 receptor tyrosine kinase 4): biochemical pActivity 5.6
- FES (FES proto-oncogene, tyrosine kinase): biochemical pActivity 6.4
- CSNK1D (casein kinase 1 delta): biochemical pActivity 5.7
- ERBB2 (erb-b2 receptor tyrosine kinase 2): biochemical pActivity 6.5
- CDK2 (cyclin dependent kinase 2): biochemical pActivity 6.4
- SIGMAR1 (sigma receptor chaperone 1): biochemical pActivity 5.17
- RPS6KB1 (ribosomal protein S6 kinase B1): biochemical pActivity 7.1
- ROCK1 (Rho associated coiled-coil containing protein kinase 1): inhibitor; biochemical pActivity 9.22
- CACNA1C (calcium voltage-gated channel subunit alpha1 C): biochemical pActivity 5.17
- NTRK1 (neurotrophic receptor tyrosine kinase 1): biochemical pActivity 6.6
- CLK4 (CDC like kinase 4): biochemical pActivity 6.9
- PKN2 (protein kinase N2): biochemical pActivity 6.4
- CDK7 (cyclin dependent kinase 7): biochemical pActivity 6.0
- FER (FER tyrosine kinase): biochemical pActivity 6.4
- MET (MET proto-oncogene, receptor tyrosine kinase): biochemical pActivity 6.0
- AURKA (aurora kinase A): biochemical pActivity 6.0
- SLK (STE20 like kinase): biochemical pActivity 6.3
- PRKX (protein kinase cAMP-dependent X-linked catalytic subunit): biochemical pActivity 6.1
- CDK1 (cyclin dependent kinase 1): biochemical pActivity 5.2
- CDK8 (cyclin dependent kinase 8): biochemical pActivity 6.7
- AKT3 (AKT serine/threonine kinase 3): biochemical pActivity 6.0
- OPRK1 (opioid receptor kappa 1): biochemical pActivity 6.73
- AURKB (aurora kinase B): biochemical pActivity 6.7
- KIT (KIT proto-oncogene, receptor tyrosine kinase): biochemical pActivity 6.5
- FLT3 (fms related receptor tyrosine kinase 3): biochemical pActivity 6.52
- ROCK2 (Rho associated coiled-coil containing protein kinase 2): inhibitor; biochemical pActivity 8.96; cellular pActivity 8.52
- CAMK2D (calcium/calmodulin dependent protein kinase II delta): biochemical pActivity 5.4
- CYP3A4 (cytochrome P450 family 3 subfamily A member 4): biochemical pActivity 4.39
- CACNA1F (calcium voltage-gated channel subunit alpha1 F): biochemical pActivity 5.17
- STK3 (serine/threonine kinase 3): biochemical pActivity 6.15
- MELK (maternal embryonic leucine zipper kinase): biochemical pActivity 6.0
- IRAK1 (interleukin 1 receptor associated kinase 1): biochemical pActivity 6.5
- PRKG1 (protein kinase cGMP-dependent 1): biochemical pActivity 7.4
- CSNK1G2 (casein kinase 1 gamma 2): biochemical pActivity 5.6
- SLC6A3 (solute carrier family 6 member 3): biochemical pActivity 7.49
- DAPK3 (death associated protein kinase 3): biochemical pActivity 5.39
- MINK1 (misshapen like kinase 1): biochemical pActivity 6.3
- SGK2 (serum/glucocorticoid regulated kinase 2): biochemical pActivity 6.6
- CDC42BPA (CDC42 binding protein kinase alpha): biochemical pActivity 7.1
- AXL (AXL receptor tyrosine kinase): biochemical pActivity 6.0
- INSR (insulin receptor): biochemical pActivity 6.3
- AKT1 (AKT serine/threonine kinase 1): biochemical pActivity 6.0
- CAMK2B (calcium/calmodulin dependent protein kinase II beta): biochemical pActivity 5.5
- CAMK2G (calcium/calmodulin dependent protein kinase II gamma): biochemical pActivity 5.5
- RAF1 (Raf-1 proto-oncogene, serine/threonine kinase): biochemical pActivity 6.0
- LYN (LYN proto-oncogene, Src family tyrosine kinase): biochemical pActivity 5.9
- FGFR3 (fibroblast growth factor receptor 3): biochemical pActivity 5.8
- ROS1 (ROS proto-oncogene 1, receptor tyrosine kinase): biochemical pActivity 6.4
- MYLK (myosin light chain kinase): biochemical pActivity 5.13
- BLK (BLK proto-oncogene, Src family tyrosine kinase): biochemical pActivity 6.6
- PRKACG (protein kinase cAMP-activated catalytic subunit gamma): biochemical pActivity 6.0
- AKT2 (AKT serine/threonine kinase 2): biochemical pActivity 6.0
- PRKACB (protein kinase cAMP-activated catalytic subunit beta): biochemical pActivity 6.0
- PRKG2 (protein kinase cGMP-dependent 2): biochemical pActivity 6.5
- CDC7 (cell division cycle 7): biochemical pActivity 6.7
- CSF1R (colony stimulating factor 1 receptor): biochemical pActivity 6.0
- PDPK1 (3-phosphoinositide dependent protein kinase 1): biochemical pActivity 5.7
- CHEK1 (checkpoint kinase 1): biochemical pActivity 6.1
- DYRK3 (dual specificity tyrosine phosphorylation regulated kinase 3): biochemical pActivity 7.1
- PRKCD (protein kinase C delta): biochemical pActivity 6.2
- PRKD2 (protein kinase D2): biochemical pActivity 5.7
